Gene set: Leukostasis
Species: Homo sapiens
Database: Enrichr library DisGeNET
Set type: genes associated with a disease
Resource: https://www.disgenet.org

Genes (9):
ACE ALOX15 ANPEP CARD17P HMGB1 ICAM1 PPARG TNF VEGFA
